Uroderma bilobatum: curated Gene Ontology annotations
Source: UniProt-GOA
Evidence codes: ISS sequence or structural similarity

NADH dehydrogenase (ubiquinone) activity (molecular function, GO:0008137)
- MT-ND4L (NADH-ubiquinone oxidoreductase chain 4L): enables, ISS

mitochondrial inner membrane (cellular component, GO:0005743)
- MT-CYB (Cytochrome b): located in, ISS
- MT-ND4L: located in, ISS

respiratory chain complex I (cellular component, GO:0045271)
- MT-ND4L: part of, ISS
